male pronucleus
Rattus norvegicus, Gene Ontology annotations

The pronucleus originating from the spermatozoa that was involved in fertilization.

Identifier: GO:0001940
Parent terms: is a pronucleus
Aspect: cellular component
Evidence codes: IBA biological aspect of ancestor; IEA electronic annotation; ISO sequence orthology; ISS sequence or structural similarity

Genes annotated directly (5):
- Mettl23 (methyltransferase 23, arginine): is active in, ISS; ISO
- Tet3 (tet methylcytosine dioxygenase 3): located in, IEA; ISO
- Stpg4 (sperm-tail PG-rich repeat containing 4): is active in, IBA | located in, ISO
- Rif1 (replication timing regulatory factor 1): located in, IEA; ISO
- Ccna2 (cyclin A2): located in, IEA; ISO

Genes annotated directly: located in, ISO (8):
Tbp, LOC134486429, LOC120096627, Dppa3, Dppa3l2, Dppa3l4, Cbx1, LOC120096971

Shown not to apply (6):
- LOC134486429 : located in, ISS; ISO
- LOC120096971 : located in, ISO
- LOC120096627 : located in, ISO
- Dppa3l4 : located in, ISO
- Dppa3l2 : located in, ISO
- Dppa3 : located in, ISS; ISO
